# fatty acid amide hydrolase activity

Organism: Danio rerio
Source: Gene Ontology annotations
Aspect: molecular function
Evidence codes: IEA electronic annotation

Catalysis of the hydrolysis of a fatty acid amide to yield a fatty acid.

Genes annotated directly (2):
- faah2a (fatty acid amide hydrolase 2a): enables, IEA
- faah2b (fatty acid amide hydrolase 2b): enables, IEA

Identifier: GO:0017064
Parent terms: is a hydrolase activity, acting on carbon-nitrogen (but not peptide) bonds, in linear amides
